Organism: Homo sapiens
Source: Harmonizome dataset GeneRIF Biological Term Annotations
Set type: biological term
Association: gene-biological term associations from literature-supported statements describing functions of genes
Measurement: association by literature curation

Genes (9):
BIRC5 CD34 DPP4 FOS OPRM1 SFTPA1 TNFRSF18 TRPV1 VEGFA

Set: tumorfree
